NIGHT BLINDNESS, CONGENITAL STATIONARY, TYPE 2A
Homo sapiens, DisGeNET, all sources

UMLS: C1848172
Class: Disease or Syndrome

Score 0.3 or more (12):
CACNA1F NYX GNAT1 GNB3 GRM6 TRPM1 PDE6B RHO SAG SLC24A1 LRIT3 GPR179

Score below 0.1, mostly text-mined (14):
OTC, TIMP1, CNGA3, DMD, MYBPC1, PLXNA2, RP2, RPGR, DYNLT3, NR2E3, MAPRE3, CRB1, CABP4, SEC16B
